# centriole replication

Organism: Caenorhabditis elegans
Source: Gene Ontology annotations
Aspect: biological process
Evidence codes: IBA biological aspect of ancestor; IMP mutant phenotype

The cell cycle process in which a daughter centriole is formed perpendicular to an existing centriole. An immature centriole contains a ninefold radially symmetric array of single microtubules; mature centrioles consist of a radial array of nine microtubule triplets, doublets, or singlets depending upon the species and cell type. Duplicated centrioles also become the ciliary basal body in cells that form cilia during G0.

Genes annotated directly (7):
- R08D7.5 (putative calcium-binding protein R08D7.5): involved in, IBA
- sas-4 (Spindle assembly abnormal protein 4): involved in, IMP PMID:15665853
- sas-5 (Spindle assembly abnormal protein 5): involved in, IMP PMID:15232593; IMP PMID:23064147
- sas-6 (Spindle assembly abnormal protein 6): involved in, IMP PMID:15665853; IMP PMID:23064147; IBA
- spd-2 (Spindle-defective protein 2): involved in, IMP PMID:15068791
- wdr-62 (Cep57 centrosome microtubule-binding domain-containing protein;Protein kinase domain-containing protein;WD Repeat protein;WD_REPEATS_REGION domain-containing protein): involved in, IBA
- zyg-1 (putative serine/threonine-protein kinase zyg-1): involved in, IMP PMID:11371350; IMP PMID:15665853

Identifier: GO:0007099
Synonyms: centriole duplication
Parent terms: is a cell cycle process; is a centriole assembly; part of centrosome duplication
